Organism: Homo sapiens
Source: Enrichr library PhenGenI Association 2021
Set type: genes mapped to variants associated with a trait
Resource: https://www.ncbi.nlm.nih.gov/gap/phegeni

Genes (59):
ADAMTS6, ADAMTS7P4, AKAP13, ARID5B, BANP, BCL11B, CHSY1, CMPK1, COL4A3, COL5A1, COL8A2, EIF2AK4, EIF3H, FNDC3B, FOXE3, FOXO1, FTH1P7, GABRG3, GLT8D2, HNRNPA1P60, IBTK, LCN12, LINC00536, LINC00540, LINC00578,
LINC00583, LINC01235, LOC654841, LOC729173, LOC84214, LPAR1, LRRK1, MGC12916, MIR4669, MIR548AG1, MTOR, NR3C2, PDGFRA, PTGDS, RBP3, RN7SKP2, RPL22P13, RPL34P3, RPL3P4, RPL7, RPS17P15, RPS18P12, RUNX1-IT1, SBSPON, SLC8A3,
SMAD3, SRIP1, TENT5A, TJP1, TMEM248, VKORC1L1, WIPF3, WNT7B, ZNF469

Gene set: Corneal Topography
